GOBP_NEGATIVE_REGULATION_OF_CELL_ADHESION_MEDIATED_BY_INTEGRIN
Homo sapiens, MSigDB 2026.2.Hs, GO biological process

negative regulation of cell adhesion mediated by integrin

Exact source: GO:0033629

Members (15):
- PTPN11 (protein tyrosine phosphatase non-receptor type 11)
- PTK2 (protein tyrosine kinase 2)
- SNAI2 (snail family transcriptional repressor 2)
- WNK1 (WNK lysine deficient protein kinase 1)
- JAM3 (junctional adhesion molecule 3)
- ACER2 (alkaline ceramidase 2)
- MUC1 (mucin 1, cell surface associated)
- HRG (histidine rich glycoprotein)
- NEXMIF (neurite extension and migration factor)
- SERPINE1 (serpin family E member 1)
- EFNA1 (ephrin A1)
- EPHA2 (EPH receptor A2)
- CYP1B1 (cytochrome P450 family 1 subfamily B member 1)
- SWAP70 (switching B cell complex subunit SWAP70)
- PDE3B (phosphodiesterase 3B)
